# meiotic nuclear division

Organism: Saccharomyces cerevisiae S288C
Source: Gene Ontology annotations
Aspect: biological process
Evidence codes: IDA direct assay

One of the two nuclear divisions that occur as part of the meiotic cell cycle.

Genes annotated directly (1):
- CDC14 (phosphoprotein phosphatase CDC14): involved in, IDA PMID:35238874

Further genes annotated to more specific terms (113):
AFT1 AMA1 ARP1 ARP10 BIR1 CDC28 CDC5 CDC55 CDC7 CIN8 CLB3 CSM1 CSM2 CSM3 CSM4 CST9 DMC1 DSN1 ECM11 ESP1 FUN30 GMC2 HED1 HFM1 HOP1
HOP2 HRR25 IML3 IPL1 IRC15 JNM1 KIP3 KRE28 LDB18 LRS4 MAD3 MAM1 MCM21 MEC1 MEI5 MER1 MHF1 MHF2 MLH1 MLH2 MLH3 MMS22 MMS4 MND1 MND2
MPS2 MPS3 MRE11 MSC1 MSC3 MSC6 MSC7 MSH2 MSH4 MSH5 MUS81 NBL1 NDJ1 NIP100 NUD1 NUF2 PCH2 PDS1 PDS5 RAD1 RAD17 RAD24 RAD50 RAD51 RAD52
RAD54 RAD55 RDH54 REC102 REC104 REC107 REC114 REC8 RED1 RFA1 RFA2 RFA3 RIM4 RMR1 SAE3 SCP160 SEN1 SET1 SGO1 SGS1 SKI8 SLI15 SLX4 SMC3 SPO1
SPO11 SPO12 SPO16 SPO22 SRS2 TOP2 TOP3 TUB1 TUB3 YCG1 YCS4 ZIP1 ZIP2

Identifier: GO:0140013
Synonyms: meiosis
Parent terms: is a nuclear division; is a meiotic cell cycle process
Child terms with annotated genes: meiosis I (95); meiosis II (11); meiotic chromosome segregation (61)
